Organism: Homo sapiens
Source: Gene Ontology annotations
Aspect: molecular function
Evidence codes: IBA biological aspect of ancestor; IDA direct assay; IPI physical interaction

Genes annotated directly (1):
- LIMCH1 (LIM and calponin homology domains 1): enables, IDA PMID:28228547; IPI with MYH9 PMID:28228547; IBA

GO term: myosin II head/neck binding
Binding to the head/neck region of a myosin II heavy chain.
Identifier: GO:0032034
Parent terms: is a myosin head/neck binding; is a myosin II heavy chain binding
